# protein complex oligomerization

Organism: Caenorhabditis elegans
Source: Gene Ontology annotations
Aspect: biological process
Evidence codes: IDA direct assay; IEA electronic annotation; ISS sequence or structural similarity

The process of creating protein oligomers, compounds composed of a small number, usually between three and ten, of component monomers; protein oligomers may be composed of different or identical monomers. Oligomers may be formed by the polymerization of a number of monomers or the depolymerization of a large protein polymer.

Genes annotated directly (3):
- best-1 (Bestrophin homolog 1): involved in, ISS
- dnj-15 (J domain-containing protein): involved in, IEA
- glc-1 (Glutamate-gated chloride channel alpha): involved in, IDA PMID:21572436

Further genes annotated to more specific terms (51):
agns-1, atln-2, B0281.5, B0281.6, C17F4.8, C40A11.2, C40A11.3, C40A11.4, C40A11.6, C40A11.7, crtc-1, cst-1, egl-36, exp-2, F18A11.5, F22E5.11, F22E5.12, F22E5.6, F22E5.8, F46G10.1, F47D12.3, F49H12.3, F59F3.6, inso-1, K02F6.5,
K02F6.8, kvs-1, kvs-2, kvs-3, kvs-4, kvs-5, mcu-1, sdz-35, shk-1, shl-1, shw-1, shw-3, T05E12.3, T08G3.13, T23B12.6, T23G5.3, VM106R.1, ZC239.13, ZC239.14, ZC239.15, ZC239.16, ZC239.17, ZC239.3, ZC239.4, ZC239.5,
ZC239.6

Identifier: GO:0051259
Synonyms: protein oligomer assembly; protein oligomer formation; protein oligomerization
Parent terms: is a protein-containing complex assembly
Child terms with annotated genes: protein homooligomerization (50); protein tetramerization (2)
